Membrane, ER proteins (M134)
Homo sapiens, Blood transcription modules (Li and others, 2014)

Genes (17):
CORO2B, NAV1, IRAG1, SH2D4B, PTK2, CSRP2, CD72, DEPP1, CIITA, DHCR24, RGL1, RASAL2, STK32B, ENG, EMP2, LARGE1, TMED6
